# Kallmann syndrome

Organism: Xenopus tropicalis
Source: Alliance of Genome Resources disease annotations
Evidence codes: IEA electronic annotation

A hypogonadotropic hypogonadism with a defective sense of smell (anosmia or hyposmia).

Associated genes (5):
- anos1 (anosmin 1): implicated via orthology, IEA based on kal-1 (Cel)
- fgfr1 (fibroblast growth factor receptor 1): implicated via orthology, IEA based on FGFR1 (Hsa)
- nsmf (NMDA receptor synaptonuclear signaling and neuronal migration factor): implicated via orthology, IEA based on Nsmf (Mmu)
- sox10 (SRY-box 10): implicated via orthology, IEA based on SOX10 (Hsa), Sox10 (Mmu)
- wdr11 (WD repeat domain 11): implicated via orthology, IEA based on Wdr11 (Mmu)

Further genes annotated to more specific terms (2):
prok2 prokr1

Identifier: DOID:3614
Synonyms: anosmic hypogonadism; anosmic hypogonadisms; anosmic idiopathic hypogonadotropic hypogonadism; De Morsier-Kallman's syndrome; dysplasia olfactogenitalis of De Morsier; familial hypogonadism with anosmia
Parent terms: is a hypogonadotropic hypogonadism; is a syndrome; is a genetic disease; is a 46, XY Disorders of Sex Development
Child terms with annotated genes: hypogonadotropic hypogonadism 4 with or without anosmia (1); hypogonadotropic hypogonadism 2 with or without anosmia (1); hypogonadotropic hypogonadism 3 with or without anosmia (1); hypogonadotropic hypogonadism 1 with or without anosmia (1)
